GO term: negative regulation of endothelial cell differentiation
Species: Gallus gallus
Database: Gene Ontology annotations
Description: Any process that stops, prevents, or reduces the frequency, rate or extent of endothelial cell differentiation.
Identifier: GO:0045602
Synonyms: down regulation of endothelial cell differentiation; down-regulation of endothelial cell differentiation; downregulation of endothelial cell differentiation
Parent terms: is a negative regulation of epithelial cell differentiation; is a regulation of endothelial cell differentiation
Regulates: negatively regulates endothelial cell differentiation
Child terms with annotated genes: negative regulation of blood vessel endothelial cell differentiation (1)
Aspect: biological process
Evidence codes: IEA electronic annotation

Genes annotated directly (3):
- DSG2 (desmoglein 2): involved in, IEA
- JAG1 (jagged canonical Notch ligand 1): involved in, IEA
- ZEB1 (zinc finger E-box binding homeobox 1): involved in, IEA

Further genes annotated to more specific terms (1):
- FOXJ2 (forkhead box J2)
